Organism: Homo sapiens
Source: Enrichr library GTEx Tissues V8 2023
Set type: genes expressed above or below average in a tissue or tissue sample
Resource: https://gtexportal.org/home/

Up-regulated or higher (100):
ADCY1, ADGRA1, ADGRB1, ADGRB2, AGBL4, ANKRD24, ATCAY, ATRNL1, B3GAT1, BHLHA9, BRINP2, BRSK1, C11orf87, C2CD4C, CABP1, CACNG3, CAMK2A, CAMK2N1, CBLN2, CCK, COL26A1, CREG2, CTNNA2, CUX2, DAGLA,
DBNDD1, DPF1, EIF4E1B, ELFN2, ENC1, FAM163B, FBXO41, FREM3, FRMPD4, FXYD7, GABBR2, GALNT8, GPR26, GRIN1, GRIN2A, HAPLN4, HECW1, HS3ST4, HTR1A, HTR3B, ITPKA, KCNH3, KCNH5, KCNJ4, KCNN1,
KCNS1, KCNS2, KCNV1, KCTD16, KIAA1549L, KIF5A, LCN15, LHX2, LINGO1, LRFN2, LRFN5, LRRTM4, LYNX1, MAP1A, MAST3, MCF2L2, MCHR2, MGAT5B, MPPED1, NCALD, NLK, NRGN, OLFM1, OPRD1, OR14I1,
PACSIN1, PDXP, PHF24, PI4KA, PRKAR1B, R3HDM1, RAB6B, RAPGEF4, RASGRF2, RGS4, RIMS3, RNF208, RPH3A, RTP1, SHC3, SLC17A7, SLITRK1, SOHLH1, SPRN, STX1A, SVOP, SYN1, TBR1, TESPA1, TMEM132D

Set: Brain - Cortex Male 40-49
